Synaptic term: regulation of synaptic vesicle cycle
Species: Homo sapiens
Database: SynGO
GO term: GO:0098693

Annotated genes (21):
- ARHGDIA (Rho GDP dissociation inhibitor alpha): PMID 18829665 (intacttissue, em, patchclamp, knockout)
- BLOC1S1 (biogenesis of lysosomal organelles complex 1 subunit 1): PMID 28317021 (intacttissue, patchclamp, knockout)
- BLOC1S6 (biogenesis of lysosomal organelles complex 1 subunit 6): PMID 28317021 (intacttissue, patchclamp, knockout)
- BSN (bassoon presynaptic cytomatrix protein): PMID 21092860 (intacttissue, patchclamp, knockout)
- CDK5R1 (cyclin dependent kinase 5 regulatory subunit 1): PMID 24254883 (cultneuron, confocal, wb, rnai, antibody)
- DNAJC5 (DnaJ heat shock protein family (Hsp40) member C5): PMID 8310297 (intacttissue, em, generic, knockout); PMID 22500637 (intacttissue, confocal, patchclamp, optical, wb, knockout)
- DTNBP1 (dystrobrevin binding protein 1): PMID 28317021 (intacttissue, patchclamp, knockout)
- LPAR1 (lysophosphatidic acid receptor 1): PMID 25996636 (intacttissue, confocal, patchclamp, wb, rnai, antagonist)
- NRXN1 (neurexin 1): PMID 19822762 (intacttissue, generic, knockout)
- PLD1 (phospholipase D1): PMID 11752468 (intacttissue, patchclamp, overexpression)
- PLS3 (plastin 3): PMID 23263861 (intacttissue, em, confocal, generic, knockout)
- PPP3R1 (protein phosphatase 3 regulatory subunit B, alpha): PMID 23825400 (intacttissue, field, knockout)
- PRKAR1B (protein kinase cAMP-dependent type I regulatory subunit beta): PMID 8548807 (intacttissue, field, knockout)
- PSEN1 (presenilin 1): PMID 17088253 (cultneuron, patchclamp, knockout)
- RAB3B (RAB3B, member RAS oncogene family): PMID 20007772 (intacttissue, em, radioisotope, overexpression)
- RAPGEF4 (Rap guanine nucleotide exchange factor 4): PMID 25904804 (intacttissue, patchclamp, knockout)
- SCRN1 (secernin 1): PMID 31441084 (cultneuron, wffluo, rnai)
- SNAP29 (synaptosome associated protein 29): PMID 15890653 (cultneuron, patchclamp, rnai, overexpression)
- SYN1 (synapsin I): PMID 8794863 (cultneuron, wffluo, knockout)
- SYNGR1;SYNGR2;SYNGR3;SYNGR4: PMID 23238721 (intacttissue, nonneuron, em, generic, knockout); PMID 23238721 (intacttissue, em, confocal, generic, knockout)
- VPS18 (VPS18 core subunit of CORVET and HOPS complexes): PMID 25422373 (intacttissue, em, confocal, patchclamp, knockout, antibody)
